Organism: Canis lupus familiaris
Source: Gene Ontology annotations
Aspect: biological process
Evidence codes: IEA electronic annotation

Genes annotated directly (1):
- APOC2 (apolipoprotein C2): involved in, IEA

Further genes annotated to more specific terms (2):
ENPP7 PRKCD

GO term: positive regulation of phospholipid catabolic process
Any process that increases the rate, frequency, or extent of phospholipid catabolism, the chemical reactions and pathways resulting in the breakdown of phospholipids, any lipid containing phosphoric acid as a mono- or diester.
Identifier: GO:0060697
Parent terms: is a positive regulation of lipid catabolic process; is a regulation of phospholipid catabolic process; is a positive regulation of phospholipid metabolic process
Regulates: positively regulates phospholipid catabolic process
Child terms with annotated genes: positive regulation of sphingomyelin catabolic process (2)
